GO0060340 positive regulation of type i interferon mediated signaling pathway
Mus musculus, miEAA, miRWalk GO mature

microRNAs (4):
mmu-miR-155-5p, mmu-miR-134-5p, mmu-miR-124-3p, mmu-miR-34b-5p
